GO term: translational termination
Species: Aspergillus nidulans FGSC A4
Database: Gene Ontology annotations
Description: The process resulting in the release of a polypeptide chain from the ribosome, usually in response to a termination codon (UAA, UAG, or UGA in the universal genetic code).
Identifier: GO:0006415
Synonyms: translation termination; translational complex disassembly
Parent terms: is a protein-containing complex disassembly; part of translation
Child terms with annotated genes: cytoplasmic translational termination (3); mitochondrial translational termination (2)
Aspect: biological process
Evidence codes: IBA biological aspect of ancestor; IEA electronic annotation

Genes annotated directly (3):
- ANIA_01256 (Fe-S cluster-binding ribosome biosynthesis protein): involved in, IBA
- ANIA_02080 (translation termination factor GTPase eRF3): involved in, IBA; IEA
- ANIA_10829 (uncharacterized protein): involved in, IBA

Genes annotated directly: involved in, IEA (5):
tif35, dbp5, ANIA_07554, ANIA_03462, ANIA_08853

Further genes annotated to more specific terms (2):
- ANIA_02063 (putative translation elongation factor EF-1 subunit)
- ANIA_10205 (ribosome-recycling factor)
